Organism: Pseudomonas aeruginosa PAO1
Source: Gene Ontology annotations
Aspect: molecular function
Evidence codes: IEA electronic annotation

Genes annotated directly: enables, IEA (6):
- PA2553
- PA2940
- PA3454
- PA3589 (acetyl-CoA acetyltransferase)
- PA3925
- pcaF

GO term: 3-oxoadipyl-CoA thiolase activity
Catalysis of the reaction: succinyl-CoA + acetyl-CoA = CoA + 3-oxoadipyl-CoA.
Identifier: GO:0033812
Parent terms: is a acetyl-CoA C-acyltransferase activity
